Gene set: TG(18:3(9Z,12Z,15Z)/22:1(13Z)/22:6(4Z,7Z,10Z,13Z,16Z,19Z))
Species: Homo sapiens
Database: Harmonizome dataset HMDB Metabolites of Enzymes
Link: http://www.hmdb.ca/metabolites/HMDB55244
Set type: metabolite
Association: protein-metabolite associations by manual literature curation
Measurement: association by literature curation

Genes (34):
- DGAT2 (diacylglycerol O-acyltransferase 2)
- CPT2 (carnitine palmitoyltransferase 2)
- APOC3 (apolipoprotein C3)
- CD36 (CD36 molecule (CD36 blood group))
- DGAT1 (diacylglycerol O-acyltransferase 1)
- PNPLA3 (patatin like domain 3, 1-acylglycerol-3-phosphate O-acyltransferase)
- MOGAT2 (monoacylglycerol O-acyltransferase 2)
- APOA5 (apolipoprotein A5)
- MOGAT1 (monoacylglycerol O-acyltransferase 1)
- PNLIPRP2 (pancreatic lipase related protein 2 (gene/pseudogene))
- MOGAT3 (monoacylglycerol O-acyltransferase 3)
- APOA1 (apolipoprotein A1)
- LIPF (lipase F, gastric type)
- PNLIP (pancreatic lipase)
- LPL (lipoprotein lipase)
- LIPA (lipase A, lysosomal acid type)
- SLC27A1 (solute carrier family 27 member 1)
- CPT1A (carnitine palmitoyltransferase 1A)
- CPT1B (carnitine palmitoyltransferase 1B)
- LIPC (lipase C, hepatic type)
- APOA4 (apolipoprotein A4)
- LIPE (lipase E, hormone sensitive type)
- APOB (apolipoprotein B)
- PLB1 (phospholipase B1)
- MGLL (monoglyceride lipase)
- APOE (apolipoprotein E)
- CEL (carboxyl ester lipase)
- CETP (cholesteryl ester transfer protein)
- LIPG (lipase G, endothelial type)
- CES1 (carboxylesterase 1)
- P4HB (prolyl 4-hydroxylase subunit beta)
- MTTP (microsomal triglyceride transfer protein)
- PNPLA4 (patatin like domain 4, phospholipase and triacylglycerol lipase)
- PNLIPRP1 (pancreatic lipase related protein 1)
